Organism: Mus musculus
Source: Alliance of Genome Resources curated wild-type expression
Aspect: anatomical structure

Genes expressed here (42):
- Pou4f2 (POU domain, class 4, transcription factor 2): (TS26, immunohistochemistry) PMID:8876243
- Gsc2 (goosecoid homebox 2): (TS28, RNA in situ) PMID:20921407; (TS28, RNA in situ) PMID:9700206
- Penk (preproenkephalin): (TS28, immunohistochemistry) PMID:20921407
- Ess2 (ess-2 splicing factor): (TS28, RNA in situ) PMID:20921407
- Otx2 (orthodenticle homeobox 2): (TS26, RNA in situ) PMID:33195252
- Ptpru (protein tyrosine phosphatase receptor type U): (TS28, RNA in situ) PMID:9510027
- Pou4f1 (POU domain, class 4, transcription factor 1): (TS26, immunohistochemistry) PMID:8876243
- Oprm1 (opioid receptor, mu 1): (TS28, RT-PCR) PMID:32381649
- Scg5 (secretogranin V): (TS28, RNA in situ) PMID:7824189
- Pax7 (paired box 7): (TS26, immunohistochemistry) PMID:33195252; (TS26, RNA in situ) PMID:33195252
- En2 (engrailed 2): (TS28, RNA in situ) PMID:2907320
- Rtn4rl1 (reticulon 4 receptor-like 1): (TS28, RNA in situ) PMID:14664809
- Unc5b (unc-5 netrin receptor B): (TS24, RNA in situ) PMID:23457482
- Rxfp3 (relaxin family peptide receptor 3): (TS28, RNA in situ) PMID:15351514
- Robo3 (roundabout guidance receptor 3): (TS24, immunohistochemistry) PMID:30697732
- Hspb8 (heat shock protein family B (small) member 8): (TS28, RNA in situ) PMID:22213583
- Rgmb (repulsive guidance molecule family member B): (TS28, RNA in situ) PMID:23457482; (TS24, RNA in situ) PMID:23457482
- Mef2a (myocyte enhancer factor 2A): (TS28, immunohistochemistry) PMID:9013788
- En1 (engrailed 1): (TS28, RNA in situ) PMID:2907320
- Rgma (repulsive guidance molecule family member A): (TS28, RNA in situ) PMID:23457482; (TS24, RNA in situ) PMID:23457482
- Prmt8 (protein arginine N-methyltransferase 8): (TS28, immunohistochemistry) PMID:19576965
- Slc6a4 (solute carrier family 6 (neurotransmitter transporter, serotonin), member 4): (TS28, immunohistochemistry) PMID:20921407
- Epha5 (Eph receptor A5): (TS28, knock-in reporter) PMID:19326470; (TS28, RNA in situ) PMID:19326470
- Nkx6-1 (NK6 homeobox 1): (TS26, RNA in situ) PMID:33195252
- Atp2b2 (ATPase, Ca++ transporting, plasma membrane 2): (TS26, RNA in situ) PMID:10434059
- Sst (somatostatin): (TS28, immunohistochemistry) PMID:20921407
- Unc5c (unc-5 netrin receptor C): (TS24, RNA in situ) PMID:23457482
- Tac1 (tachykinin 1): (TS28, immunohistochemistry) PMID:35727300; (TS28, immunohistochemistry) PMID:20921407
- Unc5d (unc-5 netrin receptor D): (TS24, RNA in situ) PMID:23457482
- Elfn1 (leucine rich repeat and fibronectin type III, extracellular 1): (TS28, immunohistochemistry) PMID:25047565
- Myf5 (myogenic factor 5): (TS28, knock-in reporter) PMID:10603349
- Dcc (DCC netrin 1 receptor): (TS26, RNA in situ) PMID:33195252
- Chat (choline O-acetyltransferase): (TS28, immunohistochemistry) PMID:20921407; (TS28, immunohistochemistry) PMID:35727300
- Unc5a (unc-5 netrin receptor A): (TS24, RNA in situ) PMID:23457482
- Cadps2 (Ca2+-dependent activator protein for secretion 2): (TS28, immunohistochemistry) PMID:16506193; (TS28, RNA in situ) PMID:14715936
- Cygb (cytoglobin): (TS28, RNA in situ) PMID:16899760
- Neo1 (neogenin): (TS24, RNA in situ) PMID:23457482; (TS28, RNA in situ) PMID:23457482
- Irx2 (Iroquois homeobox 2): (TS26, RNA in situ) PMID:33195252
- Gad1 (glutamate decarboxylase 1): (TS26, RNA in situ) PMID:22627282; (TS28, knock-in reporter) PMID:20921407
- Slc17a5 (solute carrier family 17 (anion/sugar transporter), member 5): (TS28, immunohistochemistry) PMID:16023578
- Otp (orthopedia homeobox): (TS26, RNA in situ) PMID:33195252
- Tub (TUB bipartite transcription factor): (TS28, RNA in situ) PMID:9700199

Structure: interpeduncular nucleus
Identifier: EMAPA:35439
Parent terms: is a brainstem nucleus; part of midbrain tegmentum
